Organism: Mus musculus (genes given as human orthologs)
Source: Harmonizome dataset Allen Brain Atlas Adult Mouse Brain Tissue Gene Expression Profiles
Set type: tissue
Association: gene-tissue associations by differential expression of gene across tissues
Measurement: gene expression by in situ hybridization

High expression (69):
ADAMDEC1, KDM2B, PTGER2, PRDX2, AP1G2, PKMYT1, GSTM1, PGGHG, USP39, RAB30, TTC23L, NYX, TMPRSS12, COX14, FKBP11, EFCAB11, ARMCX6, GPR75, STAT2, NAPSA, DBX1, PLP1, SEC24A, OR4B1, PLD1,
PCMTD1, NOX3, PILRB, INSL6, ZCWPW1, DDX47, TFF3, COQ7, FNDC8, ZNF384, IL22RA1, TTF2, RASSF6, KRT16, OR4Q3, MRPL18, CCDC124, KCNK18, SAMD11, GJD3, MTRFR, EPS8L1, GTF2A1L, TMIGD1, TRIM7,
PLCXD3, TONSL, ATPSCKMT, MBD5, BBS5, BPIFB1, METTL21C, ITPKC, LRRC69, REG3A, ALDH1A1, USP42, SPSB2, NSRP1, PSMD5, CASP14, APLP1, P2RX5, TM7SF2

Low expression (144):
- PCK2 (phosphoenolpyruvate carboxykinase 2, mitochondrial)
- S100A13 (S100 calcium binding protein A13)
- PRELID2 (PRELI domain containing 2)
- NDP (norrin cystine knot growth factor NDP)
- ANG (angiogenin)
- GPR33 (G protein-coupled receptor 33)
- STAG3 (STAG3 cohesin complex component)
- LYPD8 (LY6/PLAUR domain containing 8)
- MNMIP1 (manchette microtubule inner protein 1)
- MS4A2 (membrane spanning 4-domains A2)
- PLPPR1 (phospholipid phosphatase related 1)
- PCDHGA4 (protocadherin gamma subfamily A, 4)
- CYP3A7 (cytochrome P450 family 3 subfamily A member 7)
- ZNF616 (zinc finger protein 616)
- MERTK (MER proto-oncogene, tyrosine kinase)
- ITGAE (integrin subunit alpha E)
- ATP7A (ATPase copper transporting alpha)
- FOXO1 (forkhead box O1)
- CNOT8 (CCR4-NOT transcription complex subunit 8)
- CEP57L1 (centrosomal protein 57 like 1)
- PLCB2 (phospholipase C beta 2)
- ALAS2 (5'-aminolevulinate synthase 2)
- SLC66A1 (solute carrier family 66 member 1)
- OR10P1 (olfactory receptor family 10 subfamily P member 1)
- SYCP1 (synaptonemal complex protein 1)
- ODAD2 (outer dynein arm docking complex subunit 2)
- CFAP141 (cilia and flagella associated protein 141)
- MRO (maestro)
- SERPINB9 (serpin family B member 9)
- FRMD6 (FERM domain containing 6)
- DSC3 (desmocollin 3)
- MGST2 (microsomal glutathione S-transferase 2)
- SPIC (Spi-C transcription factor)
- SYCP2 (synaptonemal complex protein 2)
- CCDC175 (coiled-coil domain containing 175)
- CD84 (CD84 molecule)
- TAS2R31 (taste 2 receptor member 31)
- ALPK1 (alpha kinase 1)
- RTN4RL2 (reticulon 4 receptor like 2)
- ACP3 (acid phosphatase 3)
- RAB3D (RAB3D, member RAS oncogene family)
- PSMD8 (proteasome 26S subunit, non-ATPase 8)
- TNIK (TRAF2 and NCK interacting kinase)
- BHLHE23 (basic helix-loop-helix family member e23)
- DRC11 (dynein regulatory complex subunit 11)
- CLDN19 (claudin 19)
- DPEP1 (dipeptidase 1)
- FIGLA (folliculogenesis specific bHLH transcription factor)
- SYT8 (synaptotagmin 8)
- PTH (parathyroid hormone)
- UGT2B7 (UDP glucuronosyltransferase family 2 member B7)
- TSLIG2 (tRNA splicing ligase complex subunit 2)
- ZNF446 (zinc finger protein 446)
- TOP2B (DNA topoisomerase II beta)
- GNRH1 (gonadotropin releasing hormone 1)
- TINAG (tubulointerstitial nephritis antigen)
- IL5 (interleukin 5)
- B4GALT4 (beta-1,4-galactosyltransferase 4)
- FMN1 (formin 1)
- IL21R (interleukin 21 receptor)
- LRRC8B (leucine rich repeat containing 8 VRAC subunit B)
- PCDHGA7 (protocadherin gamma subfamily A, 7)
- MEI1 (meiotic double-stranded break formation protein 1)
- ACTRT3 (actin related protein T3)
- SEPTIN12 (septin 12)
- CACNA1S (calcium voltage-gated channel subunit alpha1 S)
- ABCB7 (ATP binding cassette subfamily B member 7)
- ERBIN (erbb2 interacting protein)
- DBX2 (developing brain homeobox 2)
- CPED1 (cadherin like and PC-esterase domain containing 1)
- MAD2L2 (mitotic arrest deficient 2 like 2)
- PDZRN3 (PDZ domain containing ring finger 3)
- ISLR2 (immunoglobulin superfamily containing leucine rich repeat 2)
- FOXG1 (forkhead box G1)
- MET (MET proto-oncogene, receptor tyrosine kinase)
- BAG4 (BAG cochaperone 4)
- IL18 (interleukin 18)
- E2F5 (E2F transcription factor 5)
- COMMD1 (copper metabolism domain containing 1)
- MTARC2 (mitochondrial amidoxime reducing component 2)
- RNFT1 (ring finger protein, transmembrane 1)
- FXYD3 (FXYD domain containing ion transport regulator 3)
- IL17RE (interleukin 17 receptor E)
- ERLIN2 (ER lipid raft associated 2)
- NLRP12 (NLR family pyrin domain containing 12)
- TM9SF1 (transmembrane 9 superfamily member 1)
- PRKAA2 (protein kinase AMP-activated catalytic subunit alpha 2)
- PDE7B (phosphodiesterase 7B)
- ZBTB22 (zinc finger and BTB domain containing 22)
- ODAM (odontogenic, ameloblast associated)
- VCAM1 (vascular cell adhesion molecule 1)
- C19orf67 (chromosome 19 open reading frame 67)
- MEIOC (meiosis specific with coiled-coil domain)
- KCNIP2 (potassium voltage-gated channel interacting protein 2)
- GPR15 (G protein-coupled receptor 15)
- PCDHGA5 (protocadherin gamma subfamily A, 5)
- TMOD4 (tropomodulin 4)
- IZUMO1R (IZUMO1 receptor, JUNO)
- BSX (brain specific homeobox)
- OR6K2 (olfactory receptor family 6 subfamily K member 2)
- ADAM20 (ADAM metallopeptidase domain 20)
- LPCAT3 (lysophosphatidylcholine acyltransferase 3)
- KLHL41 (kelch like family member 41)
- CRYZL1 (crystallin zeta like 1)
- POLQ (DNA polymerase theta)
- MRC2 (mannose receptor C-type 2)
- IL23A (interleukin 23 subunit alpha)
- SKA1 (spindle and kinetochore associated complex subunit 1)
- SPEF2 (sperm flagellar and cilia associated 2)
- CCDC181 (coiled-coil domain containing 181)
- OBP2B (odorant binding protein 2B)
- CTDSP1 (CTD small phosphatase 1)
- TTPA (alpha tocopherol transfer protein)
- BAZ1A (bromodomain adjacent to zinc finger domain 1A)
- MMD (monocyte to macrophage differentiation associated)
- GAL3ST2 (galactose-3-O-sulfotransferase 2)
- LGALS3 (galectin 3)
- GFER (growth factor, augmenter of liver regeneration)
- SH2D6 (SH2 domain containing 6)
- GNPNAT1 (glucosamine-phosphate N-acetyltransferase 1)
- VRK1 (VRK serine/threonine kinase 1)
- CEL (carboxyl ester lipase)
- SRA1 (steroid receptor RNA activator 1)
- SAXO2 (stabilizer of axonemal microtubules 2)
- OR4E2 (olfactory receptor family 4 subfamily E member 2)
- ISLR (immunoglobulin superfamily containing leucine rich repeat)
- SLC44A5 (solute carrier family 44 member 5)
- CUZD1 (CUB and zona pellucida like domains 1)
- SLC25A38 (solute carrier family 25 member 38)
- TCEAL7 (transcription elongation factor A like 7)
- PRR15L (proline rich 15 like)
- CEP57 (centrosomal protein 57)
- EFNA2 (ephrin A2)
- RMDN3 (regulator of microtubule dynamics 3)
- OR6B1 (olfactory receptor family 6 subfamily B member 1)
- IGFN1 (immunoglobulin like and fibronectin type III domain containing 1)
- SHC1 (SHC adaptor protein 1)
- DDX3Y (DEAD-box helicase 3 Y-linked)
- SLC22A16 (solute carrier family 22 member 16)
- PCDHGA12 (protocadherin gamma subfamily A, 12)
- CFAP65 (cilia and flagella associated protein 65)
- FBXO6 (F-box protein 6)
- CA12 (carbonic anhydrase 12)
- IL17RA (interleukin 17 receptor A)

Gene list: Pontine reticular nucleus
